mmu04080 Neuroactive ligand receptor interaction
Mus musculus, miEAA, miRWalk Pathways mature

microRNAs (33):
mmu-miR-297a-5p, mmu-miR-758-3p, mmu-miR-17-5p, mmu-miR-149-5p, mmu-miR-26a-5p, mmu-miR-15a-5p, mmu-miR-425-5p, mmu-miR-451a, mmu-miR-9-5p, mmu-miR-324-3p, mmu-miR-96-5p, mmu-miR-142a-3p, mmu-miR-223-3p, mmu-miR-136-5p, mmu-miR-503-5p, mmu-miR-27b-3p, mmu-miR-101a-3p, mmu-miR-541-5p, mmu-miR-433-3p, mmu-miR-24-3p, mmu-miR-19b-3p, mmu-miR-34b-5p, mmu-miR-128-3p, mmu-miR-301b-3p, mmu-let-7d-5p,
mmu-miR-190a-5p, mmu-miR-362-5p, mmu-miR-340-5p, mmu-let-7b-5p, mmu-miR-124-3p, mmu-miR-30e-5p, mmu-miR-181a-5p, mmu-miR-7b-5p
